Set: GUT MICROBIOTA RELATIVE ABUNDANCE (FAECALIBACTERIUM)
Species: Homo sapiens
Database: Enrichr library GWAS Catalog 2025
Set type: genes mapped to variants associated with a trait
Resource: https://www.ebi.ac.uk/gwas

Genes (9):
- ELAPOR1 (endosome-lysosome associated apoptosis and autophagy regulator 1)
- MCPH1 (microcephalin 1)
- WWOX (WW domain containing oxidoreductase)
- KCNMA1 (potassium calcium-activated channel subfamily M alpha 1)
- MTCL1 (microtubule crosslinking factor 1)
- CAMK1D (calcium/calmodulin dependent protein kinase ID)
- SLC4A4 (solute carrier family 4 member 4)
- HS3ST4 (heparan sulfate-glucosamine 3-sulfotransferase 4)
- ABI3BP (ABI family member 3 binding protein)
